Disease: sweat gland disease
Species: Rattus norvegicus
Database: Alliance of Genome Resources disease annotations
Description: A skin disease located in the sweat glands.
Identifier: DOID:1383
Synonyms: sweat gland diseases
Parent terms: is a skin disease
Child terms with annotated genes: hypohidrosis (12); hidradenitis (6); Hyperhidrosis (5)
Evidence codes: IEA electronic annotation

Associated genes (1):
- Cat (catalase): marker via orthology, IEA based on CAT (Hsa)

Further genes annotated to more specific terms (23):
- Klhl7 (kelch-like family member 7)
- Ntrk1 (neurotrophic receptor tyrosine kinase 1)
- Eda (ectodysplasin-A)
- Lcn2 (lipocalin 2)
- Clcf1 (cardiotrophin-like cytokine factor 1)
- Cst6 (cystatin E/M)
- Cd163 (CD163 molecule)
- Itpr2 (inositol 1,4,5-trisphosphate receptor, type 2)
- Nfkbia (NFKB inhibitor alpha)
- Tnf (tumor necrosis factor)
- Kdf1 (keratinocyte differentiation factor 1)
- Edaradd (EDAR associated via death domain)
- Crlf1 (cytokine receptor-like factor 1)
- Cldn10 (claudin 10)
- Psen1 (presenilin 1)
- Traf6 (TNF receptor associated factor 6)
- Edar (ectodysplasin-A receptor)
- Ca12 (carbonic anhydrase 12)
- Lef1 (lymphoid enhancer binding factor 1)
- Ncstn (nicastrin)
- Ikbkg (inhibitor of nuclear factor kappa B kinase regulatory subunit gamma)
- Krt14 (keratin 14)
- Psenen (presenilin enhancer gamma secretase subunit)
